Disease: Microcephaly (physical finding)
Species: Homo sapiens
Database: DisGeNET, all sources
UMLS: C4551563
Class: Finding

Score 0.1 to 0.3 (160):
ABL1, ASNS, ATP2B3, ATR, ATRX, KIF1A, BCS1L, CA8, CAMK2B, ERCC8, COL7A1, CSTB, CTNNB1, DDX3X, DIAPH1, DLG3, DYNC1H1, DYRK1A, EIF2S3, ENG, EP300, EXT2, BPTF, FOXG1, FLG,
GJB2, GRIN2B, BRF1, HNRNPK, ITPR1, KCNJ10, KIF11, MECP2, MEFV, MIPEP, MYCN, NBN, NTRK2, PDHA1, PEX1, PEX6, PMM2, PPP2R1A, PTCH1, PTEN, PTPN11, PEX5, PYCR1, ALDH18A1, QARS1,
RAD21, RAD51, RALA, SCN8A, SLC2A1, SMARCA2, SOX11, STXBP1, TCF4, TP53, TTPA, VARS1, KAT6A, LZTR1, SMC1A, ARID1A, PLA2G6, STX7, CNTNAP1, TP63, MATN4, AP4M1, EFTUD2, PLAA, KIF23,
KMT2B, KIAA0586, MFN2, MED12, HUWE1, PQBP1, ALG3, TUBB4A, MYCNOS, ZBTB18, DEAF1, TBR1, AP4B1, CIT, POLR3A, PUF60, DHX30, ZNF292, SPART, POGZ, ANKLE2, EXOC6B, AGTPBP1, SATB2, CLASP1,
MED13L, NIPBL, AAR2, SMARCAL1, GEMIN4, EXOSC3, SBDS, CINP, OTUD6B, WWOX, BCL11A, CHD7, VPS11, HDAC8, KLHL7, ALG1, PCDHB4, FMN2, RARS2, THAP11, PRR12, CC2D2A, WDR19, OVOL2, ALG8,
TMEM231, ROGDI, SRD5A3, EHMT1, ALG13, UBA5, CENPT, ISCA1, MED25, UTP23, KDM2B, MFSD2A, TMEM87B, SERAC1, LRRCC1, TMEM67, RFT1, MTSS2, MGME1, BORCS5, ARL14EP, TANGO2, VPS13B, AFG2A, ASXL1,
ASPM, POC1B, TSEN54, UNC80, CCDST, FREM2, TUBB2B, RNU4ATAC, AP4B1-AS1, NPHP3-ACAD11
